Co-stimulatory molecule 4-1BB (CD137)
Therapeutic Target Database, clinical trial target

Gene: TNFRSF9
Synonyms: Tumor necrosis factor receptor superfamily member 9; T-cell antigen ILA; T-cell antigen 4-1BB homolog; ILA; CDw137; 4-1BB ligand receptor
Class: Cytokine receptor
Function: Possibly active during T cell activation. Receptor for TNFSF9/4-1BBL.

Drugs by highest clinical status
Phase 2: Urelumab (agonist); Anti-CD137
Phase 1/2: CD137 CAR-T Cell (car-t-cell-therapy); ADG106; MG7-CART (car-t-cell-therapy); NM21-1480
Phase 1: PF-05082566 (modulator); RG7827; LVGN6051; RG6076; CTX-471; Utomilumab; AGEN2373; CD28 and CD137 CAR-T Cells (car-t-cell-therapy(dual specific)); MCLA-145; GEN1046; INBRX-105; GEN1042; AMG 506; RG6524
Investigative: HG-1051 (modulator)
